Organism: Homo sapiens
Source: Harmonizome dataset Reactome Pathways 2024
Set type: pathway
Association: protein-pathway associations from curated pathways
Measurement: association by literature curation

Genes (20):
- CDC16 (cell division cycle 16)
- ANAPC11 (anaphase promoting complex subunit 11)
- CDK1 (cyclin dependent kinase 1)
- ANAPC7 (anaphase promoting complex subunit 7)
- ANAPC15 (anaphase promoting complex subunit 15)
- PLK1 (polo like kinase 1)
- ANAPC1 (anaphase promoting complex subunit 1)
- UBE2E1 (ubiquitin conjugating enzyme E2 E1)
- ANAPC5 (anaphase promoting complex subunit 5)
- ANAPC16 (anaphase promoting complex subunit 16)
- CDC27 (cell division cycle 27)
- CCNB1 (cyclin B1)
- CDC23 (cell division cycle 23)
- ANAPC4 (anaphase promoting complex subunit 4)
- UBE2D1 (ubiquitin conjugating enzyme E2 D1)
- UBE2C (ubiquitin conjugating enzyme E2 C)
- UBE2S (ubiquitin conjugating enzyme E2 S)
- ANAPC10 (anaphase promoting complex subunit 10)
- CDC26 (cell division cycle 26)
- ANAPC2 (anaphase promoting complex subunit 2)

Gene set: Phosphorylation of the APC/C
Link: https://reactome.org/PathwayBrowser/#/R-HSA-176412
